# SIN3B (SIN3 transcription regulator family member B)

Organism: Homo sapiens
Source: TransmiR v3, ChIP-seq

Level 1: binding at a predicted promoter (31):
hsa-mir-10396a, hsa-mir-1179, hsa-mir-12136, hsa-mir-1234, hsa-mir-128-1, hsa-mir-1302-10, hsa-mir-15a, hsa-mir-16-1, hsa-mir-2467, hsa-mir-301a, hsa-mir-3609, hsa-mir-3613, hsa-mir-3648-2, hsa-mir-3691, hsa-mir-4440, hsa-mir-4441, hsa-mir-4466, hsa-mir-454, hsa-mir-4642, hsa-mir-4660, hsa-mir-4746, hsa-mir-4779, hsa-mir-4784, hsa-mir-4804, hsa-mir-5584,
hsa-mir-564, hsa-mir-6505, hsa-mir-6859-2, hsa-mir-7-2, hsa-mir-7-3, hsa-mir-8075

Level 2: binding at a promoter supported by high-throughput data (88):
- hsa-mir-5697
- hsa-mir-5009
- hsa-mir-548l
- hsa-mir-4730
- hsa-mir-16-2
- hsa-mir-4657
- hsa-mir-548u
- hsa-mir-588
- hsa-mir-4448
- hsa-mir-6070
- hsa-mir-32
- hsa-mir-6877
- hsa-mir-6739
- hsa-mir-320b-2
- hsa-mir-548aw
- hsa-mir-761
- hsa-mir-4723
- hsa-mir-3909
- hsa-mir-4498
- hsa-mir-5091
- hsa-mir-6859-3
- hsa-mir-1909
- hsa-mir-4295
- hsa-mir-5094
- hsa-mir-4512
- hsa-mir-6752
- hsa-mir-4771-2
- hsa-mir-4786
- hsa-mir-15b
- hsa-mir-6865
- hsa-mir-6812
- hsa-mir-1288
- hsa-mir-3130-2
- hsa-mir-942
- hsa-mir-1178
- hsa-mir-3146
- hsa-mir-939
- hsa-mir-1236
- hsa-mir-320a
- hsa-mir-6884
- hsa-mir-148a
- hsa-mir-6729
- hsa-mir-6727
- hsa-mir-6079
- hsa-mir-6864
- hsa-mir-106b
- hsa-mir-6840
- hsa-mir-3651
- hsa-mir-6866
- hsa-mir-4258
- hsa-mir-3916
- hsa-mir-7109
- hsa-mir-3153
- hsa-mir-93
- hsa-mir-6889
- hsa-mir-589
- hsa-mir-3677
- hsa-mir-25
- hsa-mir-1322
- hsa-mir-5583-2
- hsa-mir-6806
- hsa-mir-6816
- hsa-mir-4727
- hsa-mir-6878
- hsa-mir-3122
- hsa-mir-611
- hsa-mir-6849
- hsa-mir-3662
- hsa-mir-924
- hsa-mir-940
- hsa-mir-4647
- hsa-mir-4485
- hsa-mir-4721
- hsa-mir-3655
- hsa-mir-544b
- hsa-mir-6768
- hsa-mir-1226
- hsa-mir-3656
- hsa-mir-597
- hsa-mir-3137
- hsa-mir-4720
- hsa-mir-4644
- hsa-mir-3157
- hsa-mir-3192
- hsa-mir-6855
- hsa-mir-6783
- hsa-mir-3939
- hsa-mir-6839
